Organism: Homo sapiens
Source: ChEA3 tissue library, lung
Content: genes co-expressed with the factor in samples of this tissue

Co-expressed genes (300):
H2AB3, GAGE2E, MAGEA5P, RHOXF2, GAGE12J, H2AB2, TDRD12, CTD-2085J24.5, RFLNA, SALL3, PASD1, RP11-424C20.2, ELOBP2, MAGEA4, FOXD1, SMG9, CTC-360G5.8, UBE2SP1, BARHL2, HNRNPUL1, JADE2, DRAP1, HNRNPUP1, PKN3, CTAG1B,
HMGN2P6, PHC1P1, LDHAL6FP, AXL, HNRNPA1P13, CDC20P1, HMGN2P3, CTAG1A, AK4P3, NOC2LP1, RHOXF2B, RP11-805F19.4, GAGE2A, PAF1, MED15P4, SOHLH2, SUPT5H, VGF, RP13-1032I1.10, ERCC2, PRDM13, FOSL1, NKX2-4, CTD-2269E23.2, NKX3-2,
GAGE12F, GAGE12G, LMNB2, WDR62, RP11-1012A1.7, RP11-261B23.1, HNRNPA1L3, TOMM40, FGD1, GAGE10, RP3-437C15.1, CTB-50L17.10, ANP32CP, MDC1, HOXC8, GAGE1, GRAMD4P8, MGAT2P1, LIN28B, MARCHF4, PCDHGA3, SH2D5, EEF2, TAF6, CSAG1,
MCM7, DMWD, DHX16, RP11-433A19.2, CIZ1, ELFN1, ERF, SAMD4B, PSMD8, MAPKAP1, ZC3H18, ODF2, RP11-411B10.5, HOXB4, NRG2, HNRNPABP1, TXNRD3, AC016831.6, FBL, FOXM1, KIAA1549L, RP11-49E18.1, AC254952.1, SART1, ATP5MF-PTCD1,
CHAF1A, SRGAP2D, AC104131.1, RGS9BP, RBM42, PWP2, IL31RA, KMT2B, SYCE1, MAGEA12, EEF1GP1, TCOF1, POM121, SGTA, PAK4, GS1-600G8.4, SMPD4, TRAF3, HMGA2, NECTIN2, NBPF6, COX6A1P2, RP11-530A18.1, GSK3A, CIC,
CLPTM1, POLR1G, CARM1, SLC27A6, TP53, CD2BP2, POM121C, RP11-566K19.5, MICB, HOXA7, LETM1, NSD2, SRCAP, RNF40, RASGEF1C, LHX2, REXO1, MKI67P1, GGN, SYDE1, PHC1, CTD-2054N24.1, CSAG2, SLC10A4, PPP1R14BP3,
YBX2, AC002310.11, TARBP2, HIRA, PHF19, CSAG3, DPF1, CDCA4, AMDHD1, RP11-834C11.12, KIRREL2, GS1-184P14.2, DHX38, RP11-73M18.2, MAEA, NCAPD2, CCDC97, GTF2F1, XRCC1, NUP188, TOR4A, MAGEA2, TMEM158, CCDC74A, NF1P8,
NUMBL, RANGAP1, CAPNS1, TACC3, FTLP12, MAGEA6, BCAR1, DNMBP, NTSR1, UHRF1, NAP1L1P1, NOP14, DSCR4, ERCC1, C19orf47, RRS1, DCAF4, AP3D1, RP11-101E3.5, XRCC3, PLIN3, MYPN, HMGA1, GNRHR2P1, IMPDH1P6,
HOXC6, POMT1, RP11-261C10.8, RP11-419C19.3, CDC25A, HNRNPA1P38, MYH15, SNX8, EIF4HP1, DCAF15, C8orf58, GLDC, LRRC20, BYSL, FAM9C, NXF2B, CTC-281F24.5, PHKA1P1, CT45A7, KHSRP, NACC1, HCFC1, KIF18B, GNL1, SHOX2,
MLLT1, TYMS, IGF2BP1, CCDC86, FLII, KIF4A, DHX30, CSAG4, RABL6, TEX22, MTCL3, PRRC2A, HOXB2, LLGL1, UQCRFS1P1, EGLN2, PNMA6B, PPP1R18, AC012512.1, AD000091.3, TCF3, UBA2, CDK11B, ZNF768, NME1-NME2,
C8orf88, VIM, TUBB6, R3HDM1, SIX5, IRAK1, PTMS, ESPL1, DOHH, AC104534.3, TPTE, ABCF1, CDC34, ZNF689, PDAP1, EIF2AK4, THOP1, CTC-273B12.7, DNAAF5, PHC2, ACTN4, INA, SETD1A, ZNF45, PXN,
TBC1D10B, MAP2K2, SPRED3, ISYNA1, EBNA1BP2, KCTD15, PRR22, AKT1, USP5, ENTREP3, ASIP, TWF1, REXO4, MAGEA10, MRPL50P2, HABP4, TPX2, ATN1, SPINDOC, NIBAN2, LETM1P2, BCORL1, SH3GL1, CHMP1A, MTA1

Transcription factor: NKX2-6 (NK2 homeobox 6)
